CLRC complex
Candida dubliniensis CD36, Gene Ontology annotations

An cullin-dependent E3 ubiquitin ligase/histone H3-K9 methyltransferase complex essential for heterochromatin assembly by RNAi.

Identifier: GO:0043494
Synonyms: Clr4-Rik1-Cul4 complex; CLRC ubiquitin ligase complex; Rik1 E3 ubiquitin ligase complex; Rik1-E3 ubiquitin ligase complex
Parent terms: is a nuclear ubiquitin ligase complex; is a histone methyltransferase complex; is a Cul4-RING E3 ubiquitin ligase complex
Aspect: cellular component
Evidence codes: IEA electronic annotation

Genes annotated directly (1):
- HRT1 (SCF ubiquitin ligase complex subunit): part of, IEA
